long-chain fatty acid transport
Danio rerio, Gene Ontology annotations

The directed movement of a long-chain fatty acid into, out of or within a cell, or between cells, by means of some agent such as a transporter or pore. A long-chain fatty acid has an aliphatic tail containing 13 to 22 carbons.

Identifier: GO:0015909
Parent terms: is a fatty acid transport
Child terms with annotated genes: long-chain fatty acid import into peroxisome (2); long-chain fatty acid import into cell (1); arachidonate transport (4)
Aspect: biological process
Evidence codes: IBA biological aspect of ancestor; IEA electronic annotation

Genes annotated directly (3):
- cpt1b (carnitine palmitoyltransferase 1B (muscle)): involved in, IBA
- cpt2 (carnitine palmitoyltransferase 2): involved in, IEA
- ucp2 (uncoupling protein 2): involved in, IEA

Further genes annotated to more specific terms (7):
- pla2g1b (phospholipase A2, group IB (pancreas))
- abcd4 (ATP binding cassette subfamily D member 4)
- pla2g12b (phospholipase A2, group XIIB)
- abcd1 (ATP binding cassette subfamily D member 1)
- proca1 (protein interacting with cyclin A1)
- spx (spexin hormone)
- pla2g3 (phospholipase A2 group III)
